Organism: Homo sapiens
Source: DGIdb

Targets (8):
- GMNN (geminin DNA replication inhibitor): DTC
- HSP90AA1 (heat shock protein 90 alpha family class A member 1): DTC
- IDH1 (isocitrate dehydrogenase (NADP(+)) 1): DTC
- NPC1 (NPC intracellular cholesterol transporter 1): DTC
- PKM (pyruvate kinase M1/2): DTC
- RAB9A (RAB9A, member RAS oncogene family): DTC
- SMN1 (survival of motor neuron 1, telomeric): DTC
- SMN2 (survival of motor neuron 2, centromeric): DTC

Compound: 2-(STYRYL)-BENZIMIDAZOLE
